# AGel amyloidosis

Organism: Homo sapiens
Source: Orphanet rare diseases and associated genes

A rare, systemic amyloidosis characterized by a triad of ophthalmologic, neurologic and dermatologic findings due to the deposition of gelsolin amyloid fibrils in these tissues. Clinical manifestations include corneal lattice dystrophy, cranial neuropathy, especially affecting the facial nerve, bulbar signs, cutis laxa, increased skin fragility, and less commonly peripheral neuropathy and renal failure.

Associated genes (1):
- GSN (gelsolin): disease-causing germline mutation(s), PMID:16258946 PMID:22068858 PMID:22622774

Identifier: ORPHA:85448
Parent terms: is a Rare hereditary systemic disease with peripheral neuropathy; is a Syndromic corneal dystrophy; is a Hereditary amyloidosis; is a Amyloidosis
